protein localization to P-body
Mus musculus, Gene Ontology annotations

Any process in which a protein is transported to, or maintained at, a P-body.

Identifier: GO:0110012
Synonyms: protein localisation to P-body; protein localization to cytoplasmic mRNA processing body; protein localization to P body
Parent terms: is a protein localization to organelle
Aspect: biological process
Evidence codes: IDA direct assay

Genes annotated directly (3):
- Dcp1b (decapping mRNA 1B): involved in, IDA (has input Traf3ip2) PMID:29563620
- Srsf1 (serine and arginine-rich splicing factor 1): involved in, IDA (has input Traf3ip2) PMID:29563620
- Traf3ip2 (TRAF3 interacting protein 2): involved in, IDA (has input Traf3ip2) PMID:29563620
